haloprogin
Homo sapiens, DSigDB

Evidence: approved drug, PubChem bioassay activity

Targets (24):
- VDR (vitamin D receptor): Potency 2.8184 uM
- NR3C1 (nuclear receptor subfamily 3 group C member 1)
- DRD3 (dopamine receptor D3): IC50 0.488 uM
- ADRA2C (adrenoceptor alpha 2C): IC50 4.045 uM
- GALE (UDP-galactose-4-epimerase): IC50 0.5 uM
- ADORA3 (adenosine A3 receptor): IC50 0.223 uM
- HTR2A (5-hydroxytryptamine receptor 2A): IC50 2.421 uM
- AR (androgen receptor): Potency 26.6032 uM
- SLC6A2 (solute carrier family 6 member 2): IC50 2.77 uM
- SLC6A4 (solute carrier family 6 member 4): IC50 0.811 uM
- OPRK1 (opioid receptor kappa 1): IC50 1.147 uM
- GMNN (geminin DNA replication inhibitor): Potency 21.136 uM
- DRD1 (dopamine receptor D1): IC50 0.563 uM
- HTR6 (5-hydroxytryptamine receptor 6): IC50 4.011 uM
- TACR2 (tachykinin receptor 2): IC50 1.474 uM
- TDP1 (tyrosyl-DNA phosphodiesterase 1): Potency 1.6789 uM; Potency 1.8837 uM
- CYP19A1 (cytochrome P450 family 19 subfamily A member 1): Potency 16.7855 uM
- SLC6A3 (solute carrier family 6 member 3): IC50 1.969 uM
- TP53 (tumor protein p53)
- HTR2C (5-hydroxytryptamine receptor 2C): IC50 2.602 uM
- ADRA2B (adrenoceptor alpha 2B): IC50 0.551 uM
- KAT2A (lysine acetyltransferase 2A): Potency 14.1254 uM
- ADRA2A (adrenoceptor alpha 2A): IC50 1.222 uM
- ESR1 (estrogen receptor 1): ER Potency (uM) 28.1796 uM; Potency 33.4915 uM
